Organism: Caenorhabditis elegans
Source: Gene Ontology annotations
Aspect: biological process
Evidence codes: IBA biological aspect of ancestor; IDA direct assay; IEA electronic annotation; IMP mutant phenotype

Genes annotated directly (5):
- dcn-1: involved in, IMP PMID:15988528
- rfl-1 (NEDD8-activating enzyme E1 catalytic subunit): involved in, IMP PMID:15988528; IMP PMID:19528325; IEA; IBA
- ula-1 (NEDD8-activating enzyme E1 regulatory subunit): involved in, IEA; IBA
- ubc-12 (NEDD8-conjugating enzyme ubc-12): involved in, IDA PMID:10993680; IEA
- ned-8 (Ubiquitin-like protein NEDD8): involved in, IBA

GO term: protein neddylation
Covalent attachment of the ubiquitin-like protein NEDD8 (RUB1) to another protein.
Identifier: GO:0045116
Synonyms: RUB1-protein conjugation
Parent terms: is a protein modification by small protein conjugation
